# PMC7274944-41435 2020 97 MOESM1 ESM.xlsx-IgG Z Scores Congenics down-Name

Organism: Homo sapiens
Source: Enrichr library Rummagene signatures
Set type: gene sets mined from supplementary tables of open-access papers
Resource: https://rummagene.com/

Labelled down (17):
ACOX1, CCDC97, EAF1, EPN1, FABP4, FAM131C, GAPDHS, HSPA1A, HSPA1L, HSPA8, INTS11, KIZ, LETM1, LRRFIP1, MGRN1, SLC7A6OS, ZNF358

Study: PMC7274944
